# protein guanylyltransferase activity

Organism: Gallus gallus
Source: Gene Ontology annotations
Aspect: molecular function
Evidence codes: IBA biological aspect of ancestor; IEA electronic annotation

Catalysis of the reaction: GTP + protein = diphosphate + guanylyl-protein; mediates the addition of an guanylyl (guanosine 5'-monophosphate; GMP group) to specific residues of target proteins.

Genes annotated directly (2):
- RTCB (RNA 2',3'-cyclic phosphate and 5'-OH ligase): contributes to, IEA
- ZBTB8OS (zinc finger and BTB domain containing 8 opposite strand): contributes to, IBA | enables, IEA

Identifier: GO:0044600
Parent terms: is a guanylyltransferase activity
